Organism: Homo sapiens
Source: Enrichr library Jensen DISEASES
Set type: genes associated with a disease
Resource: http://diseases.jensenlab.org/

Genes (11):
UCP1, TRAPPC2, IGF2, CENPL, MT-TK, TXK, FAM3D, FGFR1, PTEN, TRAPPC2B, SPIC

Set: Lipomatosis
